voltage-gated chloride channel activity
Saccharomyces cerevisiae S288C, Gene Ontology annotations

Enables the transmembrane transfer of a chloride ion by a voltage-gated channel. A voltage-gated channel is a channel whose open state is dependent on the voltage across the membrane in which it is embedded.

Identifier: GO:0005247
Synonyms: voltage gated chloride channel activity; voltage-dependent chloride channel activity
Parent terms: is a chloride channel activity; is a voltage-gated monoatomic anion channel activity
Aspect: molecular function
Evidence codes: IBA biological aspect of ancestor; IDA direct assay

Genes annotated directly (1):
- GEF1 (Gef1p): enables, IDA PMID:12074596; IBA
